Gene set: kidney morphogenesis
Species: Danio rerio
Database: FishEnrichr library Phenotype GeneRIF
Set type: genes linked to the term through PubMed papers that mention both

Genes (9):
- jag1b (jagged canonical Notch ligand 1b)
- vclb (vinculin b)
- epcam (epithelial cell adhesion molecule)
- brca2 (BRCA2 DNA repair associated)
- vcla (vinculin a)
- jag2b (jagged canonical Notch ligand 2b)
- notch1a (notch receptor 1a)
- brd2a (bromodomain containing 2a)
- wt1a (WT1 transcription factor a)
